Organism: Xenopus tropicalis
Source: Gene Ontology annotations
Aspect: molecular function
Evidence codes: IBA biological aspect of ancestor; IEA electronic annotation

Genes annotated directly (1):
- dtymk: enables, IEA; IBA

GO term: dTMP kinase activity
Catalysis of the reaction: dTMP + ATP = dTDP + ADP.
Identifier: GO:0004798
Synonyms: thymidylate kinase activity
Parent terms: is a deoxynucleoside phosphate kinase activity, ATP as phosphate donor
